Pseudohypoparathyroidism type 1B
Homo sapiens, Orphanet rare diseases and associated genes

Pseudohypoparathyroidism type 1B (PHP-1b) is a type of pseudohypoparathyroidism (PHP) characterized by localized resistance to parathyroid hormone (PTH) mainly in the renal tissues which manifests with hypocalcemia, hyperphosphatemia and elevated PTH levels. About 60-70% of patients also present with elevated TSH levels due to TSH resistance.

Identifier: ORPHA:94089
Parent terms: is a Pseudohypoparathyroidism; is a Imprinting disorders; is a Pseudohypoparathyroidism without Albright hereditary osteodystrophy

Associated genes (2):
- GNAS (GNAS complex locus): disease-causing germline mutation(s)
- STX16 (syntaxin 16): disease-causing germline mutation(s)
